Organism: Homo sapiens
Source: Harmonizome dataset Pathway Commons Protein-Protein Interactions
Set type: interacting protein
Association: protein-protein associations from low-throughput or high-throughput protein-protein interaction data
Measurement: association by data aggregation

Genes (896):
ACADM, ACOX1, ACSM2B, ACTA2, ACTB, ACTBL2, ACTG1, ACTN1, ACTN4, ACTR1A, ADAR, ADD1, AGGF1, AGL, AGO1, AGO2, AGR2, AHCY, AHNAK, AIFM1, AKAP8, AKR7A2, AKT1, ALB, ALDH2,
ALDH3A2, ALDH9A1, ALDOC, ALYREF, AMBRA1, AMPD1, ANK2, ANKFY1, ANXA1, ANXA11, ANXA2, ANXA4, ANXA6, ANXA7, AP1B1, AP2A2, AP2B1, AP3S1, APOBEC3B, APOD, APOL2, ARB2A, ARF1, ARF4, ARHGEF10L,
ARPC3, ATG3, ATG4B, ATG7, ATP1A1, ATP1B3, ATP5F1A, ATP5F1B, ATP5F1C, ATP5MG, ATP5PO, ATXN2L, AZGP1, BAG2, BAIAP2L1, BAZ1A, BCKDHA, BCLAF1, BLOC1S1, BORCS5, BORCS7, BPNT1, BRIX1, BTBD9, BUB3,
BUD13, BZW1, C18orf32, C1QBP, CAD, CALM1, CALML5, CALR, CAMK2G, CAND1, CANX, CAPZA1, CAPZB, CARM1, CAT, CBR3, CBX3, CCNC, CCT2, CCT3, CCT4, CCT8, CD4, CD44, CD63,
CD9, CDC42, CDC42BPB, CDC5L, CDCP1, CDK19, CDK4, CEP290, CFL1, CGN, CIRBP, CIZ1, CKB, CLIC1, CLINT1, CLTA, CLTC, CLTCL1, CLU, CNTRL, COBLL1, COIL, COPB1, COPG2, COPZ1,
COXFA4, CPSF6, CPT1A, CREB3L2, CRKL, CSE1L, CST4, CSTA, CSTB, CTNNA1, CTPS1, CTSA, CTSD, CTSG, CTTNBP2NL, CUL3, CWC15, CWC22, CYP2C8, CYP4Z2P, DAZAP1, DBN1, DCAF7, DCD, DDB1,
DDOST, DDX1, DDX17, DDX21, DDX39A, DDX39B, DDX3X, DDX5, DDX50, DEFA1, DEFA3, DEFA4, DGAT2L7P, DHX15, DHX16, DHX30, DHX9, DLAT, DLD, DMBT1, DNAJB1, DNAJC10, DNM2, DOCK1, DOCK5,
DOK1, DOK6, DSC2, DSG1, DSP, DSTN, DTYMK, DUT, DYNC1H1, DYNC1I2, DYNC1LI1, DYNC1LI2, DYNC2I1, DYNC2I2, DYNLL1, DYNLL2, DYNLRB1, ECH1, EDC4, EEF1A1, EEF1A2, EEF1B2, EEF1G, EEF2, EFTUD2,
EHD1, EIF2A, EIF3M, EIF4A1, EIF5A, EIF5A2, ELANE, ELAVL1, ELL, EML3, ENO1, ENO2, ENO3, EPB41, EPB41L1, EPB41L2, EPCAM, EPDR1, EPPK1, EPS15L1, ERC1, ESR1, ESR2, EWSR1, EXOSC10,
EXOSC4, EXOSC9, EZR, F7, FAM91A1, FASN, FBXO30, FBXO38, FCHO2, FLCN, FLG2, FLNA, FLNB, FLNC, FMR1, FNIP1, FTSJ3, FUS, FXR2, G3BP1, GABARAP, GABARAPL1, GABARAPL2, GAPDH, GART,
GBE1, GCC2, GDI2, GET3, GFAP, GLCCI1, GNL3, GPA33, GPC6, GPHN, GPKOW, GRK5, GRWD1, GSN, GSTP1, GTF2I, GTF3C2, GTF3C3, GTF3C4, GTF3C5, GYG1, GYS1, H1-1, H1-10, H1-2,
H1-6, H2AC12, H2AC13, H2AC14, H2AC19, H2AC20, H2AC25, H2AC4, H2AC6, H2AC7, H2AJ, H2BC1, H2BC11, H2BC12, H2BC12L, H2BC13, H2BC14, H2BC15, H2BC17, H2BC18, H2BC21, H2BC26, H2BC3, H2BC5, H2BC7,
H2BC9, H4C6, HACD3, HADHA, HADHB, HDAC2, HLA-A, HMMR, HNRNPA1, HNRNPA1L2, HNRNPA2B1, HNRNPA3, HNRNPAB, HNRNPC, HNRNPCL1, HNRNPD, HNRNPDL, HNRNPF, HNRNPH1, HNRNPH2, HNRNPH3, HNRNPK, HNRNPL, HNRNPM, HNRNPR,
HNRNPU, HNRNPUL1, HPRT1, HRNR, HSD17B10, HSD17B4, HSP90AA1, HSP90AA2P, HSP90AB1, HSP90B1, HSPA1B, HSPA1L, HSPA4, HSPA5, HSPA6, HSPA7, HSPA8, HSPA9, HSPB1, HSPD1, HSPE1, HSPH1, IFFO2, IGF2BP1, IGF2BP2,
IGF2BP3, IGHA1, IGHG1, IGHG2, IGHM, IGKC, IGKV1-5, IGLC1, IGLC2, IGLC6, ILF2, ILF3, IMPDH2, IPO5, IQGAP1, IQGAP2, ITGA2, ITGA3, ITGA6, ITGAV, ITGB1, ITGB4, ITGB5, IWS1, JUP,
KANK1, KANK2, KARS1, KBTBD6, KCTD10, KCTD13, KDM1A, KEAP1, KHSRP, KIF5A, KIF5B, KIN, KLHL9, KNSTRN, KPNA3, KPNA4, KPNB1, KRAS, KRT1, KRT10, KRT13, KRT14, KRT16, KRT17, KRT2,
KRT24, KRT3, KRT4, KRT5, KRT6A, KRT6B, KRT6C, KRT75, KRT76, KRT77, KRT82, KRT85, KRT9, KYAT3, LACTB, LAMB1, LAMP1, LAS1L, LDHA, LETM2, LGALS3BP, LGALS7B, LGMN, LIMA1, LIMS1,
LMNA, LPCAT2, LRRC59, LSM2, LTF, LYAR, LYZ, MAPRE1, MARCKS, MASTL, MATR3, MCAM, MCM3, MCM5, MDH2, MED1, MED10, MED11, MED12, MED13, MED13L, MED14, MED15, MED16, MED17,
MED18, MED20, MED21, MED22, MED23, MED24, MED27, MED28, MED29, MED30, MED31, MED4, MED6, MED7, MED8, MED9, MIB2, MIDEAS, MIF, MKI67, MLLT1, MOB4, MOGS, MORC3, MOV10,
MPO, MRPS15, MRPS22, MSN, MTHFD1, MTPAP, MUC13, MX1, MYBBP1A, MYH13, MYH14, MYH4, MYH7, MYH7B, MYH9, MYL12A, MYL12B, MYL6, MYL6B, MYLK2, MYO1A, MYO1C, MYO1D, MYO6, NACA,
NAP1L1, NAP1L4, NAT10, NBR1, NCOA3, NCOA7, NEBL, NEDD4, NEDD8, NEFH, NEK9, NIF3L1, NIPSNAP1, NIPSNAP2, NKRF, NME1, NOLC1, NOP56, NPM1, NRIP1, NSMAF, NUCLEOLIN, NUDC, NUDT1, NUDT21,
NUP210, NUP214, NUP88, NXF1, PABPC1, PABPC4, PABPN1, PAICS, PCBD1, PCBP1, PCBP2, PDCD10, PDIA3, PDIA6, PELP1, PFKL, PFKM, PFKP, PFN1, PFN2, PGAM2, PGD, PGK1, PHACTR4, PHB1,
PHGDH, PIGR, PITPNB, PKLR, PKM, PKP1, PKP3, PLA2G4A, PLCB3, PLEC, PLOD1, PLOD3, PLS3, POF1B, POLR1E, POLR2A, POM121, PPIA, PPP2CA, PPP2CB, PPP2R1A, PPP2R2B, PPRC1, PRDX1, PRDX2,
PRDX3, PRDX4, PRDX6, PRKAR2A, PRKCI, PRKDC, PRKN, PRMT1, PRMT5, PRPF19, PRPF38B, PRPF39, PRPH, PRRC2C, PRTN3, PSMA6, PSMB1, PSMB2, PSMB5, PSMC3, PSMD12, PTBP1, PTCD3, PTGES2, PTPN23,
PTTG1IP, PURA, PURB, PWP1, QPCT, RAB11A, RAB12, RAB14, RAB15, RAB1A, RAB33B, RAB39A, RAB5A, RAB5B, RAB5C, RAB6A, RAB7A, RAB8A, RAC1, RAC2, RACK1, RANBP6, RBBP4, RBBP6, RBM10,
RBM14, RBM28, RBM34, RBM39, RBMX, RBMXL2, RCBTB1, RCC2, RCN2, RCOR1, RCOR3, RDX, RFC1, RFC2, RFC4, RHOB, RHOC, RIMS2, RO60, RPL10A, RPL10L, RPL11, RPL12, RPL13, RPL13A,
RPL14, RPL15, RPL17, RPL18, RPL18A, RPL19, RPL21, RPL22, RPL23, RPL23A, RPL24, RPL27, RPL29, RPL3, RPL30, RPL31, RPL36, RPL36AL, RPL4, RPL5, RPL6, RPL7, RPL7A, RPL8, RPLP0,
RPLP1, RPLP2, RPN1, RPS10, RPS11, RPS13, RPS14, RPS16, RPS17, RPS18, RPS19, RPS2, RPS20, RPS23, RPS24, RPS25, RPS26, RPS27L, RPS3, RPS4X, RPS5, RPS6, RPS7, RPS8, RPS9,
RPTN, RRAS, RRP1, RRP12, RRP1B, RSL1D1, RSU1, RTCB, RUVBL2, S100A11, S100A16, S100A8, S100A9, SACK1D, SAMHD1, SAR1B, SDCBP, SDHA, SDHB, SEC23A, SEC24A, SEC24B, SEC24C, SEMG2, SENP3,
SEPTIN11, SEPTIN2, SEPTIN7, SEPTIN9, SERBP1, SERPINB13, SERPINB2, SERPINB3, SERPINB4, SERPINH1, SF3B3, SFN, SFPQ, SGK1, SHROOM3, SKP1, SLC1A5, SLC25A11, SLC25A3, SLC25A5, SLC2A1, SLC2A14, SLC2A3, SLC7A1, SLK,
SMARCA5, SMN2, SNRNP200, SNRNP70, SNRPB, SNRPC, SNRPD1, SNRPD2, SNRPD3, SNRPE, SNRPG, SNX2, SORBS1, SPAG5, SPI1, SPOUT1, SPRR1B, SPRR2A, SPRR2B, SPRR2D, SPRR2E, SPRR2G, SPTAN1, SPTBN1, SPTBN2,
SQSTM1, SRP14, SRP68, SRP72, SRRM2, SRRT, SRSF1, SRSF3, SRSF5, SRSF7, SSB, SSBP1, SSR4, SSRP1, STAT1, STAT2, STAU1, STBD1, STK25, STK31, STRIP1, STRN, STRN3, STRN4, STX7,
SUPT16H, SURF6, SYCP1, SYNCRIP, SYNGR2, TAF15, TAGLN2, TBC1D2B, TCEAL9, TCF3, TCP1, TENM3, TEX10, TF, TFG, TFRC, TGM1, TIA1, TIAL1, TIMM50, TLK1, TLK2, TMED10, TMEM160, TNRC6B,
TOMM34, TOMM70, TOP1, TP53BP1, TPM1, TRA2A, TRAP1, TRIM21, TRIM28, TRPS1, TTC21B, TUBA1A, TUBA1C, TUBA4A, TUBB, TUBB1, TUBB2A, TUBB2B, TUBB4B, TUBB8, TXN, U2AF2, U2SURP, UBA1, UBA52,
UBC, UBN1, UBQLN2, UBR3, USP25, USP28, USPL1, VDAC2, VIM, VMAC, VPS41, VPS4B, VSNL1, VTA1, VTN, WASF2, WASHC4, WBP2, WDR11, WDR18, WDR45B, WDR77, WNK4, WRNIP1, XRCC6,
XRN2, YAE1, YBX1, YTHDC2, YWHAB, YWHAE, YWHAG, YWHAQ, YWHAZ, ZC3H18, ZC3HAV1, ZFP91, ZFR, ZG16B, ZMYM2, ZMYM3, ZMYM4, ZNF512B, ZNF609, ZNF638, ZSWIM9

Set: PIP
prolactin-induced protein.  (NCBI Entrez Gene Database, 5304)
Link: http://www.ncbi.nlm.nih.gov/gene/5304
